Organism: Homo sapiens
Source: GTRD 20.06 (part 6 of 8)
Method: at least one ChIP-seq meta-cluster of the factor in the promoter, -1000 to +100 bp from the transcription start site

Bound genes, continued:
LOC105371062, LOC105371083, LOC105371129, LOC105371430, LOC105371559, LOC105371597, LOC105371757, LOC105371762, LOC105371956, LOC105372146, LOC105372165, LOC105372209, LOC105372295, LOC105372430, LOC105372480, LOC105372558, LOC105372710, LOC105372988, LOC105373223, LOC105373346, LOC105373418, LOC105373888, LOC105373974, LOC105374042, LOC105374114,
LOC105374171, LOC105374235, LOC105374409, LOC105374524, LOC105374629, LOC105374642, LOC105374645, LOC105374647, LOC105374655, LOC105374780, LOC105374796, LOC105375484, LOC105375556, LOC105375623, LOC105375844, LOC105375861, LOC105375878, LOC105375888, LOC105376060, LOC105376713, LOC105376805, LOC105376892, LOC105376944, LOC105377155, LOC105378044,
LOC105378209, LOC105378798, LOC105379109, LOC105379224, LOC107984588, LOC107984643, LOC107984761, LOC107984784, LOC107984827, LOC107984948, LOC107985020, LOC107985101, LOC107985532, LOC107986178, LOC107986277, LOC107986400, LOC107986777, LOC110467522, LOC112268252, LOC112268411, LOC115308161, LOC119746555, LOC122526780, LOC124900184, LOC124900186,
LOC124900188, LOC124900193, LOC124900202, LOC124900203, LOC124900204, LOC124900217, LOC124900224, LOC124900238, LOC124900239, LOC124900243, LOC124900245, LOC124900246, LOC124900256, LOC124900264, LOC124900265, LOC124900269, LOC124900271, LOC124900275, LOC124900282, LOC124900293, LOC124900306, LOC124900314, LOC124900315, LOC124900316, LOC124900319,
LOC124900323, LOC124900330, LOC124900339, LOC124900351, LOC124900352, LOC124900353, LOC124900362, LOC124900370, LOC124900372, LOC124900375, LOC124900399, LOC124900402, LOC124900406, LOC124900407, LOC124900419, LOC124900422, LOC124900423, LOC124900432, LOC124900437, LOC124900438, LOC124900443, LOC124900449, LOC124900453, LOC124900462, LOC124900469,
LOC124900473, LOC124900517, LOC124900524, LOC124900525, LOC124900529, LOC124900530, LOC124900531, LOC124900540, LOC124900541, LOC124900553, LOC124900555, LOC124900556, LOC124900559, LOC124900560, LOC124900562, LOC124900564, LOC124900637, LOC124901037, LOC124901165, LOC124901355, LOC124901405, LOC124901521, LOC124901525, LOC124901526, LOC124901528,
LOC124901582, LOC124901635, LOC124901856, LOC124901861, LOC124902013, LOC124902076, LOC124902079, LOC124902280, LOC124902453, LOC124902477, LOC124902571, LOC124902572, LOC124902629, LOC124902723, LOC124902752, LOC124902847, LOC124902860, LOC124902888, LOC124902923, LOC124902940, LOC124902964, LOC124903031, LOC124903094, LOC124903255, LOC124903256,
LOC124903398, LOC124903416, LOC124903523, LOC124903590, LOC124903595, LOC124903852, LOC124903956, LOC124904039, LOC124904048, LOC124904117, LOC124904152, LOC124904154, LOC124904242, LOC124904382, LOC124904403, LOC124904498, LOC124904642, LOC124904666, LOC124904686, LOC124904687, LOC124904695, LOC124904701, LOC124904732, LOC124904795, LOC124904809,
LOC124904890, LOC124904917, LOC124904963, LOC124904965, LOC124904972, LOC124905012, LOC124905065, LOC124905119, LOC124905134, LOC124905166, LOC124905716, LOC124906002, LOC124906142, LOC124906143, LOC124906146, LOC124906147, LOC124906195, LOC124906209, LOC124906339, LOC124906340, LOC124906346, LOC124906347, LOC124906378, LOC124906382, LOC124906685,
LOC124906712, LOC124906892, LOC124907725, LOC124909376, LOC124909496, LOC127814295, LOC283038, LOC284788, LOC389602, LOC390251, LOC390332, LOC391711, LOC392196, LOC392787, LOC400026, LOC613206, LOC642361, LOC642474, LOC644169, LOC644746, LOC645482, LOC645967, LOC646012, LOC646548, LOC652549,
LOC729654, LOC729998, LOC730098, LOC730338, LOH12CR2, LOLI1, LONP1, LONP2, LONRF1, LOX, LOXL1-AS1, LOXL2, LOXL3, LOXL4, LPAR3, LPAR6, LPCAT1, LPCAT2, LPCAT3, LPCAT4, LPGAT1, LPIN1, LPIN2, LPIN3, LPP,
LPP-AS2, LPXN, LRAT, LRATD1, LRATD2, LRBA, LRCH1, LRCH3, LRCH4, LRFN3, LRFN4, LRG1, LRIG1, LRIG2, LRIG2-DT, LRIG3, LRIG3-DT, LRIT3, LRMDA, LRP1, LRP10, LRP11, LRP11-AS1, LRP12, LRP2,
LRP2BP, LRP2BP-AS1, LRP3, LRP4, LRP4-AS1, LRP5, LRP5L, LRP6, LRP8, LRPPRC, LRR1, LRRC1, LRRC14, LRRC17, LRRC19, LRRC20, LRRC23, LRRC24, LRRC27, LRRC28, LRRC3, LRRC3-DT, LRRC34, LRRC37A17P, LRRC37A3,
LRRC37A5P, LRRC37A6P, LRRC37B, LRRC40, LRRC41, LRRC42, LRRC45, LRRC46, LRRC49, LRRC4C, LRRC51, LRRC52, LRRC52-AS1, LRRC56, LRRC57, LRRC58, LRRC59, LRRC63, LRRC69, LRRC7, LRRC7-AS1, LRRC71, LRRC72, LRRC73, LRRC75B,
LRRC77P, LRRC8A, LRRC8B, LRRC8C, LRRC8C-DT, LRRC8D, LRRC8E, LRRC9, LRRCC1, LRRD1, LRRFIP1, LRRFIP2, LRRIQ1, LRRIQ3, LRRK1, LRRN3, LRRN4, LRRTM2, LRRTM3, LRSAM1, LRWD1, LSAMP, LSG1, LSM1, LSM11,
LSM12, LSM14A, LSM14B, LSM5, LSM7, LSM8, LSMEM1, LSP1, LSR, LSS, LTA4H, LTAP1, LTB4R, LTBP1, LTBP3, LTBP4, LTBR, LTN1, LTO1, LTV1, LUC7L, LUC7L2, LUC7L3, LUCAT1, LUM,
LURAP1L, LUZP1, LVRN, LXN, LY6E, LY6K, LY86-AS1, LY9, LYAR, LYG1, LYLDT1, LYN, LYNX1, LYPD1, LYPD5, LYPD6, LYPD6B, LYPLA1, LYPLA2, LYPLAL1, LYPLAL1-DT, LYRM1, LYRM2, LYRM4, LYRM9,
LYSET, LYSMD1, LYSMD3, LYSMD4, LYST, LYZ, LYZL6, LZIC, LZTFL1, LZTS2, LZTS3, M1AP, M6PR, MAB21L3, MACC1, MACC1-OT1, MACF1, MACIR, MACO1, MACROD1, MACROD2, MACROH2A1, MAD1L1, MAD2L1BP, MAD2L2,
MADCAM1, MADD, MAEA, MAF1, MAFA, MAFB, MAFF, MAFG, MAFG-AS1, MAFK, MAGEA12, MAGEB2, MAGED2, MAGI1, MAGI1-AS1, MAGI1-IT1, MAGI2, MAGI2-AS3, MAGI3, MAGOHB, MAGT1, MAIP1, MALAT1, MALRD1-AS1, MALSU1,
MALT1, MALT1-AS1, MAMDC2, MAMDC4, MAML1, MAML3, MAN1A2, MAN1B1, MAN1B1-DT, MAN2A1, MAN2A2, MAN2C1, MANBA, MANBAL, MANCR, MANEA-DT, MANF, MANSC1, MAOA, MAP1B, MAP1LC3B, MAP1S, MAP2, MAP2K1, MAP2K2,
MAP2K3, MAP2K4, MAP2K4P1, MAP2K5, MAP2K5-DT, MAP2K6, MAP2K7, MAP3K1, MAP3K10, MAP3K11, MAP3K12, MAP3K13, MAP3K14, MAP3K19, MAP3K2, MAP3K20, MAP3K20-AS1, MAP3K21, MAP3K3, MAP3K4, MAP3K4-AS1, MAP3K5, MAP3K5-AS1, MAP3K6, MAP3K7,
MAP3K7CL, MAP3K8, MAP3K9, MAP4, MAP4K1, MAP4K2, MAP4K3, MAP4K3-DT, MAP4K4, MAP4K5, MAP7, MAP7-AS1, MAP7D1, MAP7D2, MAP7D3, MAP9, MAPDA, MAPK1, MAPK11, MAPK12, MAPK14, MAPK15, MAPK1IP1L, MAPK3, MAPK6,
MAPK6-DT, MAPK7, MAPK8, MAPK8IP3, MAPK9, MAPK9-DT, MAPKAP1, MAPKAPK3, MAPKAPK5, MAPKAPK5-AS1, MAPKBP1, MAPRE1, MAPRE1P3, MAPRE2, MAPRE3, MAPT-IT1, MARCHF10, MARCHF3, MARCHF4, MARCHF5, MARCHF6, MARCHF6-DT, MARCHF7, MARCHF8, MARCHF9,
MARCOL, MARF1, MARK2, MARK2P10, MARK2P12, MARK2P18, MARK3, MARK4, MARS1, MARVELD1, MARVELD2, MAS1L, MASCRNA, MASP1, MAST1, MAST2, MAST4, MASTL, MAT2A, MAT2B, MATCAP2, MATK, MATN1-AS1, MATN2, MATN3,
MATR3, MAU2, MAVS, MAX, MAZ, MBD1, MBD2, MBD3, MBD4, MBD5, MBD6, MBIP, MBL1P, MBLAC1, MBLAC2, MBNL1, MBNL1-AS1, MBNL2, MBNL3, MBOAT2, MBOAT7, MBP, MBTD1, MBTPS1, MCAM,
MCC, MCCC1, MCCC2, MCCD1, MCEE, MCF2L2, MCF2L2P1, MCFD2, MCFD2-AS1, MCIDAS, MCL1, MCM10, MCM2, MCM3, MCM3AP, MCM3AP-AS1, MCM4, MCM6, MCM7, MCM8, MCM8-AS1, MCM9, MCMBP, MCMDC2, MCOLN1,
MCOLN2, MCPH1, MCRIP1, MCRIP2, MCRS1, MCTP1, MCTS1, MCU, MCUB, MCUR1, MDC1, MDFIC, MDGA1, MDH1, MDH2, MDM2, MDM4, MDN1, MDP1, ME1, ME2, MEAF6, MEAK7, MECOM, MECOM-AS1,
MED1, MED10, MED11, MED12L, MED13, MED13L, MED14, MED15, MED15P9, MED16, MED17, MED18, MED19, MED20, MED23, MED24, MED25, MED26, MED28-DT, MED28P3, MED29, MED30, MED31, MED4, MED6,
MED7, MED8, MED9, MEF2A, MEF2C, MEF2C-AS1, MEF2D, MEGF8, MEGF9, MEIG1, MEIOC, MEIS1, MEIS2, MEIS3, MEIS3P2, MELK, MELTF, MELTF-AS1, MEMO1, MEPCE, MESD, MESDP1, MESP2, MEST, MET,
METAP1, METAP1D, Metazoa_SRP, METRN, METRNL, METTL1, METTL14, METTL15, METTL16, METTL17, METTL18, METTL21A, METTL21AP1, METTL21C, METTL21EP, METTL22, METTL23, METTL25, METTL25B, METTL26, METTL2A, METTL2B, METTL3, METTL4, METTL5,
METTL5P2, METTL5P3, METTL6, METTL8, METTL9, MEX3A, MEX3B, MEX3C, MEX3D, MFAP1, MFAP3, MFAP5, MFF, MFF-DT, MFFP3, MFN1, MFN2, MFSD1, MFSD11, MFSD12, MFSD2B, MFSD6, MFSD8, MGA, MGAM,
MGAT1, MGAT2, MGAT3, MGAT4A, MGAT4B, MGAT4C, MGAT5, MGAT5B, MGC12916, MGLL, MGME1, MGP, MGRN1, MGST1, MGST2, MGST3, MHENCR, MIA2, MIA2-AS1, MIA3, MIATNB, MIB1, MIB2, MICA, MICAL1,
MICAL2, MICAL3, MICALL1, MICALL2, MICOS10-DT, MICOS13, MICU1, MICU2, MICU3, MID1, MIDEAS, MIDEAS-AS1, MIDN, MIEF1, MIEF2, MIEN1, MIER1, MIER2, MIER3, MIF, MIF4GD, MIF4GD-DT, MIGA1, MILIP, MIMS1,
MIMS2, MINAR2, MINCR, MINDY1, MINDY2, MINDY3, MINDY4B, MINK1, MINPP1, MIOS, MIP, MIPEP, MIPEPP3, MIPOL1, MIR100, MIR100HG, MIR101-1, MIR103A2, MIR103B2, MIR106B, MIR107, MIR1208, MIR1224, MIR1225, MIR1231,
MIR1237, MIR1244-2, MIR1246, MIR1252, MIR125A, MIR125B1, MIR1267, MIR1273C, MIR128-2, MIR1282, MIR1284, MIR1285-1, MIR1288, MIR1289-1, MIR1293, MIR1296, MIR1299, MIR1302-3, MIR1305, MIR132, MIR1343, MIR135B, MIR1470, MIR148B, MIR151A,
MIR152, MIR1537, MIR1538, MIR155HG, MIR17HG, MIR181A2, MIR181B2, MIR186, MIR190A, MIR1915, MIR193A, MIR193BHG, MIR196A1, MIR1972-1, MIR1972-2, MIR199A2, MIR199B, MIR2052HG, MIR210, MIR2113HG, MIR212, MIR216A, MIR217, MIR219A1, MIR219A2HG,
MIR221, MIR222, MIR2276, MIR22HG, MIR23A, MIR25, MIR27A, MIR28, MIR301B, MIR30A, MIR30B, MIR30C2, MIR30D, MIR30E, MIR31, MIR3121, MIR3124, MIR3126, MIR3128, MIR3130-1, MIR3130-2, MIR3143, MIR3153, MIR3154, MIR3156-1,
MIR3157, MIR3162, MIR3164, MIR3165, MIR3167, MIR3170, MIR3178, MIR3180-5, MIR3187, MIR3188, MIR3189, MIR3190, MIR3193, MIR3199-2, MIR31HG, MIR32, MIR320A, MIR331, MIR335, MIR33A, MIR345, MIR34B, MIR34C, MIR3613, MIR3617,
MIR3650, MIR3651, MIR3657, MIR3661, MIR3665, MIR3671, MIR3677, MIR3678, MIR3681HG, MIR3684, MIR3689A, MIR3689B, MIR3689D1, MIR3689D2, MIR3689E, MIR3689F, MIR378A, MIR378D2HG, MIR378H, MIR378J, MIR3913-1, MIR3913-2, MIR3921, MIR3925, MIR3928,
MIR3929, MIR3936, MIR3936HG, MIR3939, MIR3944, MIR3975, MIR3978, MIR4254, MIR4258, MIR4280, MIR4280HG, MIR4282, MIR4295, MIR4299, MIR4300HG, MIR4307HG, MIR4322, MIR4323, MIR4327, MIR4422, MIR4425, MIR4427, MIR4434, MIR4435-2HG, MIR4437,
MIR4438, MIR4449, MIR4453HG, MIR4458HG, MIR4465, MIR4470, MIR4473, MIR4477B, MIR4482, MIR4492, MIR4495, MIR449A, MIR449B, MIR449C, MIR4500HG, MIR4502, MIR4504, MIR4505, MIR4508, MIR4510, MIR4512, MIR4516, MIR4519, MIR4521, MIR4522,
MIR4527HG, MIR4530, MIR4633, MIR4634, MIR4638, MIR4639, MIR4642, MIR4654, MIR4659B, MIR4661, MIR4662B, MIR4663, MIR4664, MIR4665, MIR4668, MIR4669, MIR4670, MIR4674, MIR4676, MIR4679-1, MIR4697HG, MIR4698, MIR4710, MIR4717, MIR4726,
MIR4727, MIR4733, MIR4733HG, MIR4734, MIR4743, MIR4746, MIR4747, MIR4753, MIR4754, MIR4755, MIR4757, MIR4765, MIR4767, MIR4773-2, MIR4774, MIR4776-1, MIR4776-2, MIR4779, MIR4782, MIR4787, MIR4795, MIR4797, MIR4799, MIR483, MIR4999,
MIR5087, MIR5088, MIR5091, MIR5093, MIR5094, MIR5191, MIR5195, MIR5197, MIR544B, MIR548A3, MIR548AA1, MIR548AK, MIR548AQ, MIR548AU, MIR548AW, MIR548AY, MIR548C, MIR548D1, MIR548H1, MIR548H5, MIR548N, MIR548O2, MIR548U, MIR548XHG, MIR548Z,
MIR550A1, MIR550B1, MIR551B, MIR553, MIR554, MIR5579, MIR5581, MIR5582, MIR5583-1, MIR559, MIR5591, MIR5680, MIR5681A, MIR5681B, MIR5689, MIR5690, MIR5692A2, MIR5692C2, MIR5695, MIR5696, MIR5698, MIR5700, MIR5702, MIR573, MIR5787,
MIR583, MIR584, MIR603, MIR604, MIR605, MIR606, MIR6070, MIR6072, MIR6074, MIR6076, MIR6077, MIR6083, MIR6089, MIR6090, MIR6124, MIR6131, MIR615, MIR616, MIR619, MIR623, MIR624, MIR626, MIR633, MIR634, MIR638,
MIR6508, MIR6512, MIR6515, MIR652, MIR659, MIR6719, MIR6720, MIR6726, MIR6728, MIR6737, MIR6738, MIR6739, MIR6763, MIR6779, MIR6781, MIR6790, MIR6792, MIR6793, MIR6797, MIR6802, MIR6807, MIR6811, MIR6818, MIR6819, MIR6821,
MIR6826, MIR6828, MIR6833, MIR6835, MIR6853, MIR6860, MIR6862-2, MIR6864, MIR6892, MIR6895, MIR7-3, MIR7-3HG, MIR7111, MIR7152, MIR7156, MIR7157, MIR744, MIR760, MIR762, MIR762HG, MIR7845, MIR7851, MIR7852, MIR7854, MIR7974,
MIR8066, MIR8067, MIR8075, MIR8076, MIR874, MIR887, MIR924HG, MIR93, MIR933, MIR938, MIR942, MIR99AHG, MIR99B, MIRLET7A1, MIRLET7A1HG, MIRLET7A2, MIRLET7D, MIRLET7E, MIRLET7F1, MIRLET7G, MIRLET7I, MIRLET7IHG, MIS12, MIS18BP1, MISO1,
MITD1, MITF, MIX23, MKI67, MKKS, MKLN1, MKLN1-AS, MKNK1, MKNK2, MKRN1, MKS1, MLEC, MLF1, MLF1-DT, MLF2, MLH1, MLH3, MLLT1, MLLT10, MLLT11, MLLT3, MLLT6, MLPH, MLST8, MLX,
MLXIP, MLXIPL, MLYCD, MMAB, MMACHC, MMACHCP1, MMADHC, MMD, MME, MMP1, MMP10, MMP14, MMP2, MMP20, MMP24OS, MMP26, MMP3, MMP8, MMP9, MMS19, MMS22L, MMUT, MNAT1, MND1, MNMIP1,
MNT, MOAP1, MOB1A, MOB3A, MOB3C, MOB4, MOBP, MOCS2, MOCS2-DT, MOCS3, MOGAT1, MOGS, MOK, MON1A, MON1B, MON2, MON2-AS1, MORC1, MORC2, MORC3, MORF4L1, MORF4L2, MORN1, MORN3, MORN4,
MORN5, MOSMO, MOSPD2, MOSPD3, MOV10, MOV10L1, MOXD1, MPC2, MPDU1, MPDU1-AS1, MPDZ, MPG, MPHOSPH10, MPHOSPH8, MPHOSPH9, MPI, MPLKIP, MPND, MPP3, MPP7, MPPE1, MPRIP, MPST, MPV17, MPV17L2,
MPZL1, MPZL3, MR1, MRAP, MRC2, MRE11, MREG, MRFAP1L2, MRGBP, MRGPRG-AS1, MRGPRX1, MRI1, MRLN, MRM1, MRM2, MRM3, MRNIP, MRNIP-DT, MROCKI, MROH1, MROH2A, MROH6, MROH8, MRPL1, MRPL10,
MRPL12, MRPL13, MRPL15, MRPL16, MRPL17, MRPL18, MRPL19, MRPL2, MRPL20, MRPL20-AS1, MRPL21, MRPL22, MRPL24, MRPL27, MRPL28, MRPL2P1, MRPL3, MRPL30, MRPL32, MRPL33, MRPL34, MRPL35, MRPL36, MRPL38, MRPL39,
MRPL4, MRPL40, MRPL42, MRPL42P6, MRPL43, MRPL44, MRPL45, MRPL46, MRPL47, MRPL48, MRPL49, MRPL51, MRPL52, MRPL53, MRPL53P1, MRPL54, MRPL55, MRPL57, MRPL57P1, MRPL57P3, MRPL57P8, MRPL58, MRPS10, MRPS10P2, MRPS11,
MRPS12, MRPS14, MRPS15, MRPS16, MRPS18B, MRPS18C, MRPS21, MRPS22, MRPS23, MRPS24, MRPS27, MRPS28, MRPS30, MRPS30-DT, MRPS31, MRPS31P5, MRPS33, MRPS34, MRPS35, MRPS5, MRPS6, MRPS7, MRPS9, MRPS9-AS1, MRPS9-AS2,
MRRF, MRS2, MRTFA, MRTFA-AS1, MRTFB, MRTO4, MS4A1, MS4A5, MS4A6E, MSANTD2, MSANTD3, MSGN1, MSH2-OT1, MSH3, MSH4, MSH5, MSH5-SAPCD1, MSH6, MSI2, MSL1, MSL2, MSL3, MSLNL, MSMO1, MSRB1,
MSRB3, MSS51, MST1, MST1L, MSTO1, MSX1, MT-ATP6, MT-ATP8, MT-CYB, MT-ND1, MT-ND3, MT-ND4, MT-ND4L, MT-ND5, MT-ND6, MT-RNR2, MT-TE, MT-TG, MT-TH, MT-TK, MT-TL1, MT-TL2, MT-TR, MT-TS1, MT-TS2,
MT-TT, MT-TV, MT1P3, MT1X, MT2A, MTA1, MTA1-DT, MTA2, MTA3, MTAP, MTAPP2, MTARC1, MTATP6P11, MTATP6P13, MTATP6P26, MTATP6P30, MTBP, MTCH2, MTCL1, MTCL2, MTCO1P11, MTCO1P17, MTCO1P20, MTCO1P21, MTCO1P22,
MTCO1P28, MTCO1P31, MTCO1P42, MTCO1P46, MTCO1P54, MTCO1P55, MTCO2P17, MTCO2P2, MTCO2P21, MTCO3P16, MTCO3P2, MTCO3P21, MTCO3P23, MTCP1, MTCYBP14, MTDH, MTDHP1, MTERF1, MTERF2, MTERF3, MTERF4, MTF1, MTF2, MTFMT, MTFP1,
MTFR1, MTFR1L, MTFR2, MTG2, MTHFD1, MTHFD1L, MTHFD2, MTHFD2L, MTHFR, MTHFS, MTHFSD, MTIF2, MTIF3, MTMR10, MTMR12, MTMR14, MTMR2, MTMR3, MTMR4, MTMR6, MTMR9, MTNAP1, MTND2P12, MTND2P15, MTND2P30,
MTND2P8, MTND3P10, MTND3P12, MTND3P19, MTND3P21, MTND3P23, MTND3P25, MTND3P9, MTND4LP12, MTND4LP14, MTND4LP23, MTND4LP30, MTND4LP5, MTND4LP7, MTND4P12, MTND4P16, MTND4P18, MTND5P2, MTND5P31, MTND6P3, MTND6P4, MTNR1B, MTO1, MTOR, MTPAP,
MTR, MTRES1, MTRES1P2, MTREX, MTRF1, MTRF1L, MTRF1LP1, MTRFR, MTRR, MTSS1, MTSS2, MTTP, MTURN, MTUS1, MTX1, MTX3, MUC1, MUC20, MUC3A, MUC4, MUC5B, MUC6, MUPP, MUS81, MUTYH,
MVB12A, MVD, MVK, MVP, MXD1, MXD3, MXD4, MXI1, MXRA7, MYADM, MYADML, MYB, MYBBP1A, MYBL1, MYBL2, MYBPC1, MYC, MYCBP, MYCBP2, MYCBP2-AS1, MYCT1, MYDGF, MYEF2, MYEOV, MYG1,
MYG1-AS1, MYH10, MYH13, MYH15, MYH2, MYH7B, MYH8, MYH9, MYL1, MYL12-AS1, MYL12A, MYL12B, MYL3, MYL5, MYL6, MYL6B, MYL6B-AS1, MYL9, MYLK, MYNN, MYO10, MYO15A, MYO15B, MYO16, MYO18A,
MYO18B, MYO19, MYO1A, MYO1B, MYO1B-AS1, MYO1C, MYO1D, MYO1E, MYO1H, MYO3B, MYO3B-AS1, MYO5A, MYO5B, MYO6, MYO9A, MYO9B, MYOCD, MYOCOS, MYOF, MYOM1, MYOM3, MYORG, MYOZ1, MYPN, MYPOP,
MYRF, MYRIP, MYSM1, MYT1L, MZF1, MZT1, MZT2A, MZT2B, N4BP2, N4BP2L2, NAA15, NAA16, NAA20, NAA25, NAA30, NAA35, NAA38, NAA40, NAA50, NAA50P2, NAA60, NAA80, NAAA, NAALADL2, NAB1,
NAB2, NABP1, NABP2, NACA, NACA2, NACAP2, NACC1, NACC2, NADK, NADK2, NADK2-AS1, NAE1, NAF1, NAGK, NAGLU, NAGPA, NAGPA-AS1, NAIF1, NAIP, NALCN, NALCN-AS1, NALF1, NAMPT, NAMPT-AS1, NANOGNBP2,
NANOGP6, NANOS1, NANOS3, NANP, NANS, NAP1L1, NAP1L4, NAP1L5P1, NAPA, NAPEPLD, NAPG, NARF, NARF-AS2, NARS1, NARS2, NARS2-AS1, NASP, NAT10, NAT14, NAT8, NAT9, NAV1, NAV2, NAV2-AS3, NAV3,
NAXD, NAXE, NBAS, NBDY, NBEA, NBEAL1, NBEAL2, NBEAP2, NBN, NBPF1, NBPF11, NBPF12, NBPF14, NBPF15, NBPF25P, NBPF9, NBR1, NBR2, NCALD, NCAM1, NCAM1-AS2, NCAPD2, NCAPD3, NCAPG, NCAPG2,
NCAPH, NCAPH2, NCBP1, NCBP2, NCBP2AS2, NCBP3, NCDN, NCEH1, NCK1, NCK1-DT, NCK2, NCKAP1, NCKAP5-AS1, NCKIPSD, NCLN, NCOA1, NCOA2, NCOA3, NCOA4, NCOA5, NCOA5LP, NCOA6, NCOA7, NCOR1, NCOR1P2,
NCOR2, NCSTN, NDC80, NDE1, NDEL1, NDFIP1, NDFIP2, NDFIP2-AS1, NDRG1, NDRG2, NDRG3, NDST1, NDST2, NDUFA1, NDUFA10, NDUFA11, NDUFA12, NDUFA13, NDUFA2, NDUFA3, NDUFA3P2, NDUFA5, NDUFA6-DT, NDUFA8, NDUFA9,
NDUFAB1P1, NDUFAF1, NDUFAF2, NDUFAF3, NDUFAF4, NDUFAF5, NDUFAF6, NDUFAF7, NDUFB1, NDUFB11, NDUFB2, NDUFB2-AS1, NDUFB3, NDUFB4, NDUFB4P1, NDUFB4P10, NDUFB4P2, NDUFB5, NDUFB7, NDUFB8, NDUFB9, NDUFC1, NDUFC2, NDUFC2-KCTD14, NDUFS1,
NDUFS2, NDUFS3, NDUFS4, NDUFS5P2, NDUFS6, NDUFS6P1, NDUFS7, NDUFV2, NDUFV3, NEAT1, NEB, NEBL, NECAB1, NECAB3, NECAP1, NECAP2, NECTIN2, NECTIN2P1, NECTIN3, NECTIN4, NEDD4, NEDD4L, NEDD8, NEDD8-MDP1, NEDD9,
NEGR1, NEIL1, NEIL3, NEK10, NEK11, NEK3, NEK4, NEK5, NEK6, NEK7, NEK8, NEK9, NELFA, NELFB, NELFCD, NELFE, NELL2, NEMF, NEMP1, NEMP2, NEMP2-DT, NENF, NENFP3, NEO1, NEPRO-AS1,
NET1, NETO2, NEU1, NEU4, NEURL2, NEURL4, NEUROD2, NEXN, NF1, NF1P12, NF2, NFAT5, NFATC1, NFATC2IP-AS1, NFATC3, NFE2, NFE2L1, NFE2L1-DT, NFE2L2, NFE2L3, NFE4, NFIA, NFIA-AS2, NFIB, NFIC,
NFIL3, NFIX, NFKB2, NFKBIA, NFKBIB, NFKBID, NFKBIL1, NFKBIZ, NFRKB, NFS1, NFU1, NFX1, NFYA, NFYB, NFYC, NGDN, NGEF, NGFR, NGLY1, NGRN, NHEJ1, NHERF2, NHLRC2, NHLRC3, NHP2,
NHSL1, NHSL3, NIBAN1, NIBAN2, NIBAN3, NICN1, NICOL1, NID2, NIF3L1, NIFK, NIFK-AS1, NIFKP1, NIFKP2, NIFKP4, NIFKP8, NIN, NINL, NIP7, NIPA1, NIPA2, NIPAL1, NIPAL2, NIPAL4, NIPBL, NIPSNAP2,
NIPSNAP3B, NISCH, NIT1, NIT2, NKAIN4, NKAPD1, NKAPP1, NKD1, NKILA, NKIRAS1, NKIRAS2, NKPD1, NKRF, NKTR, NLGN1, NLGN2, NLK, NLN, NLRC4, NLRC5, NLRP1, NLRP10, NLRP3, NLRX1, NMD3,
NME1, NME1-NME2, NME2, NME3, NME4, NME5, NME6, NME7, NME8, NME9, NMNAT3, NMRAL1, NMRAL2P, NMT1, NMT2, NMTRQ-TTG12-1, NNMT, NNT, NOB1, NOC3L, NOC4L, NOCT, NOD1, NOG, NOL10,
NOL11, NOL11P1, NOL12, NOL3, NOL4L, NOL6, NOL7, NOL8, NOLC1, NOM1, NOMO1, NONO, NOP10, NOP14, NOP16, NOP2, NOP35P1, NOP53, NOP56, NOP58, NOP9, NOPCHAP1, NORAD, NOS1, NOS2P3,
NOS3, NOSIP, NOSTRIN, NOTCH1, NOTCH2, NOTCH2P1, NOX3, NOX4, NOX5, NOXA1, NOXO1, NOXRED1, NPAS1, NPAS2, NPAS3, NPAT, NPB, NPC1, NPC2, NPDC1, NPEPPS, NPEPPSP1, NPFF, NPFFR1, NPFFR2,
NPHP1, NPHP3, NPHP3-ACAD11, NPHP3-AS1, NPHP4, NPIPA1, NPIPB14P, NPIPB2, NPL, NPLOC4, NPM1, NPM1P23, NPM1P25, NPM1P50, NPM3, NPNT, NPPA-AS1, NPR2, NPRL2, NPRL3, NPSR1-AS1, NPTN, NPTN-IT1, NPTX1, NPW,
NPY6R, NQO1, NQO1-AS1, NQO2, NQO2-AS1, NR1D1, NR1D2, NR1H2, NR1H3, NR1H4, NR1I2, NR2C1, NR2C2, NR2C2AP, NR2E3, NR2F1, NR2F1-AS1, NR2F2, NR2F2-AS1, NR2F6, NR3C1, NR3C1P1, NR3C2, NR4A2, NR6A1,
NRAP, NRARP, NRAS, NRAV, NRBP1, NRBP2, NRCAM, NRDC, NRDE2, NREP, NREPP2, NRF1, NRG1, NRG2, NRG4, NRGN, NRIP1, NRIP3-DT, NRL, NRN1L, NRP1, NRP2, NRSN2, NRSN2-AS1, NRXN1,
NRXN2, NRXN3, NSA2, NSD1, NSD2, NSD3, NSF, NSFL1C, NSG2, NSL1, NSMAF, NSMCE1, NSMCE1-DT, NSMCE2, NSMCE3, NSMCE4A, NSMF, NSRP1, NSRP1P1, NSUN2, NSUN3, NSUN4, NSUN5, NSUN6, NT5C,
NT5C2, NT5C3A, NT5C3B, NT5DC1, NT5DC2, NT5DC3, NTAN1, NTAQ1, NTF4, NTHL1, NTM, NTM-AS3, NTMT1, NTN4, NTNG1, NTNG2, NTPCR, NTRK1, NTS, NUAK1, NUB1, NUBP1, NUBPL, NUCB1, NUCB2,
NUCLEOLIN, NUDC, NUDCD1, NUDCD2, NUDCD3, NUDT1, NUDT11, NUDT12, NUDT13, NUDT14, NUDT16, NUDT16-DT, NUDT16L2P, NUDT17, NUDT19, NUDT19P5, NUDT2, NUDT21, NUDT22, NUDT4, NUDT5, NUDT6, NUDT8, NUDT9, NUF2,
NUMA1, NUMBL, NUP107, NUP133, NUP153, NUP155, NUP160, NUP188, NUP205, NUP210L, NUP214, NUP35, NUP37, NUP42, NUP43, NUP50, NUP50-DT, NUP54, NUP58, NUP62, NUP85, NUP88, NUP93, NUP93-DT, NUP98,
NUPR2, NUS1, NUSAP1, NUTF2, NUTF2P6, NUTM1, NUTM2A-AS1, NUTM2B, NUTM2B-AS1, NUTM2G, NVL, NWD1, NXF1, NXN, NXNL2, NXPE1, NXPH4, NXT1, NXT2, NYAP1, OAF, OARD1, OAS1, OASL2P, OAT,
OAZ1, OAZ2, OBSCN-AS1, OBSL1, OCA2, OCEL1, OCIAD1, OCIAD2, OCLM, OCLN, ODAD1, ODAD2, ODAD3, ODC1, ODF2, ODF2L, ODR4, OFD1, OFD1P17, OGA, OGDH, OGFOD1, OGFOD2, OGFOD3, OGFR,
OGFR-AS1, OGFRL1, OGG1, OGT, OIP5, OIP5-AS1, OIT3, OLA1, OLAH, OLFM2, OLFML3, OLIG1, OLMALINC, OMA1, OMD, ONECUT1, ONECUT2, OOSP4B, OPA1, OPN1SW, OPN4, OPN5, OPRL1, OPTN, OR10A3,
OR10J4, OR10J6P, OR10V1, OR11G1P, OR11H4, OR11L1, OR11M1P, OR13C6P, OR13C7, OR14A16, OR14I1, OR1P1, OR1X5P, OR2G3, OR2K2, OR2L3, OR2L6P, OR2L8, OR2T34, OR2T4, OR2W3, OR2W5P, OR4D11, OR4D2, OR4G11P,
OR4G3P, OR4K1, OR4N2, OR51A10P, OR51B2, OR51B3P, OR51B4, OR51B5, OR51B8P, OR51G2, OR51I1, OR51J1, OR51K1P, OR51Q1, OR52D1, OR52U1P, OR52V1P, OR5A1, OR5AC4P, OR5AO1P, OR5D13, OR6C1, OR6C65, OR6C75, OR6D1P,
OR7A5, OR7E100P, OR7E102P, OR7E111FP, OR7E111P, OR7E121P, OR7E12P, OR7E130P, OR7E155P, OR7E29P, OR7E36P, OR7E38P, OR7E47P, OR7E83P, OR7E91P, OR8A2P, OR8G3, OR9A4, OR9G1, OR9H1, ORAI2, ORAI3, ORC1, ORC2, ORC3,
ORC4, ORC5, ORC6, ORMDL1, ORMDL2, ORMDL3, OS9, OSBP, OSBP2, OSBPL10, OSBPL10-AS1, OSBPL11, OSBPL1A, OSBPL3, OSBPL5, OSBPL6, OSBPL7, OSBPL8, OSBPL9, OSBPL9P5, OSER1, OSER1-DT, OSGEP, OSGEPL1, OSGEPL1-AS1,
OSGIN1, OSGIN2, OSMR, OSR2, OST4, OSTC, OSTCP3, OSTM1, OSTN-AS1, OTOA, OTUB1, OTUB2, OTUD1, OTUD3, OTUD4, OTUD5, OTUD6B-AS1, OTUD7A, OTULIN, OTULIN-DT, OTULINL, OTX1, OVCA2, OVGP1, OVOL2,
OVOS2P, OXA1L, OXA1L-DT, OXCT1, OXLD1, OXNAD1, OXR1, OXSM, OXSR1, OXTR, P2RX4, P2RX6, P2RY1, P2RY12, P2RY6, P3H1, P3H2, P3H2-AS1, P3H3, P3H4, P4HA1, P4HA2, P4HB, P4HTM, PA2G4,
PAAF1, PABIR1, PABIR2, PABPC1, PABPC1L, PABPC4, PABPC4-AS1, PABPN1, PACRG, PACRGL, PACS1, PACS2, PACSIN2, PACSIN3, PADI4, PAEP, PAF1, PAFAH1B1, PAFAH1B2, PAFAH1B3, PAFAH2, PAICS, PAIP1, PAIP2, PAIP2B,
PAK1, PAK1IP1, PAK2, PAK3, PALB2, PALD1, PALLD, PALM, PALM2, PALM3, PALMD, PALS1, PALS2, PAM, PAM16, PAMR1, PAN2, PAN3, PANK1, PANK1-AS1, PANK2, PANK3, PANK4, PANO1, PANX1,
PAOX, PAPLN, PAPOLA, PAPOLG, PAPPA2, PAPSS2, PAQR4, PAQR9-AS1, PARAIL, PARD3, PARD3B, PARD6A, PARD6B, PARG, PARGP1, PARK7, PARK7P1, PARL, PARLP1, PARN, PARP10, PARP11, PARP11-AS1, PARP12, PARP14,
PARP15, PARP16, PARP1P1, PARP2, PARP3, PARP4, PARP6, PARP8, PARP9, PARPBP, PARVA, PARVB, PASK, PATJ, PATL1, PATL1-DT, PATL2, PAWR, PAWRP1, PAX9, PAXBP1, PAXBP1-AS1, PAXIP1, PAXIP1-DT, PBLD,
PBOV1, PBRM1, PBX1-AS1, PBX2, PBX3, PC, PCAT7, PCBD1, PCBD2, PCBP1, PCBP1-AS1, PCBP2, PCBP3, PCBP4, PCCA, PCCB, PCDH1, PCDH15, PCDH18, PCDH9, PCDHA1, PCDHA11, PCDHA13, PCDHA7, PCDHA8,
PCDHAC2, PCDHB1-AS1, PCDHB16, PCDHB18P, PCDHB3, PCDHGA10, PCDHGA11, PCDHGA2, PCDHGA7, PCDHGA8, PCDHGB2, PCDHGB4, PCDHGB9P, PCDHGC3, PCED1A, PCED1B, PCED1B-AS1, PCF11, PCGF1, PCGF2, PCGF3, PCGF5, PCGF6, PCID2, PCIF1,
PCK1, PCK2, PCLAF, PCLO, PCM1, PCMT1, PCMTD1, PCMTD2, PCNA, PCNP, PCNT, PCNX1, PCNX2, PCNX3, PCNX4, PCNX4-DT, PCOLCE2, PCOTH, PCP4, PCSK1, PCSK2, PCSK4, PCSK5, PCSK6, PCSK6-AS1,
PCSK7, PCTP, PCYOX1, PCYOX1L, PCYT1A, PCYT2, PDAP1, PDCD10, PDCD11, PDCD1LG2, PDCD2, PDCD2L, PDCD4, PDCD5, PDCD6, PDCD6IP, PDCD6IP-DT, PDCD6IPP2, PDCL3, PDE11A, PDE11A-AS1, PDE1A, PDE1B, PDE2A, PDE2A-AS1,
PDE3B, PDE4A, PDE4B, PDE4C, PDE4D, PDE4DIP, PDE4DIPP6, PDE5A, PDE6D, PDE6G, PDE7A, PDE7B-AS1, PDE8A, PDGFA, PDGFA-DT, PDGFC, PDGFRB, PDHA1P1, PDHB, PDIA3, PDIA4, PDIA5, PDIA6, PDIK1L, PDK1,
PDK2, PDK3, PDK4, PDLIM1, PDLIM1P4, PDLIM4, PDLIM5, PDLIM7, PDP1, PDP2, PDPK1, PDPR, PDPR2P, PDS5A, PDS5B, PDSS1, PDXDC1, PDXK, PDXP-DT, PDZD2, PDZD7, PDZD8, PDZD9, PDZPH1P, PDZRN3,
PDZRN4, PEAK1, PEBP1, PEBP4, PECAM1, PECR, PEDS1, PEDS1-UBE2V1, PEF1, PEG10, PELI1, PELI3, PELO, PELO-AS1, PELP1, PELP1-DT, PEMT, PER1, PER2, PER3, PES1, PET100, PET117, PEX1, PEX10,
PEX11B, PEX12, PEX14, PEX16, PEX19, PEX2, PEX26, PEX3, PEX39, PEX5, PEX5L, PFAS, PFDN1, PFDN2, PFDN4, PFDN4P1, PFDN5, PFDN6, PFKFB2, PFKFB3, PFKFB3-AS1, PFKFB4, PFKL, PFKM, PFKP,
PFN1, PFN2, PFN4, PGA3, PGAM1, PGAM1P13, PGAM1P3, PGAM1P5, PGAM1P6, PGAM2, PGAM5, PGAP1, PGAP2, PGAP3, PGAP6, PGBD1, PGBD2, PGD, PGF, PGGHG, PGK1, PGK1P2, PGLS, PGLS-DT, PGLYRP3,
PGM1, PGM2, PGM3, PGP, PGPEP1, PGR, PGRMC2, PGS1, PHACTR1, PHACTR2, PHACTR2P1, PHACTR4, PHAF1, PHB1, PHB2, PHC1, PHC2, PHC3, PHETA1, PHEX, PHF1, PHF10, PHF11, PHF12, PHF14,
PHF19, PHF2, PHF20, PHF20L1, PHF21A, PHF23, PHF3, PHF5A, PHF6, PHF7, PHF8, PHGDH, PHIP, PHKB, PHKG1, PHKG2, PHLDA1, PHLDA1-AS1, PHLDA2, PHLDA3, PHLDB1, PHLDB2, PHLPP2, PHOSPHO1, PHOSPHO2,
PHOX2A, PHPT1, PHTF1, PHTF2, PHYH, PHYHD1, PHYKPL, PI16, PI4KA, PI4KB, PIAS1, PIAS2, PIAS4, PIBF1, PICALM, PICK1, PICSAR, PID1, PIDD1, PIERCE1, PIEZO1, PIF1, PIGA, PIGB, PIGBOS1,
PIGC, PIGF, PIGG, PIGH, PIGL, PIGN, PIGO, PIGO-AS1, PIGP, PIGQ, PIGT, PIGU, PIGV, PIGW, PIGX, PIGZ, PIH1D1, PIH1D2, PIK3AP1, PIK3C2A, PIK3C3, PIK3CA, PIK3CA-DT, PIK3CB, PIK3CD,
PIK3CD-AS2, PIK3CG, PIK3R1, PIK3R2, PIK3R3, PIK3R4, PIK3R5, PIKFYVE, PILRB, PIM1, PIM3, PIMREG, PIN1, PIN1-DT, PINK1, PINLYP, PINX1, PIP4K2A, PIP4K2B, PIP4P1, PIP4P2, PIP5K1A, PIP5K1C, PIP5KL1, PIPOX,
PIR, PISD, PITHD1, PITPNA, PITPNB, PITPNC1, PITPNM1, PITPNM2, PITRM1, PITX1, PITX1-AS1, PIWIL2, PIWIL4, PJA1, PJA2, PJVK, PKD1, PKD1-AS1, PKD1L1-AS1, PKD1P3, PKD1P6, PKD1P6-NPIPP1, PKD2, PKD2L2, PKDCC,
PKHD1, PKIA, PKIA-AS1, PKIB, PKIG, PKM, PKMYT1, PKN1, PKN2, PKN3, PKNOX1, PKP2, PKP3, PKP4, PLA2G10P1, PLA2G12A, PLA2G12B, PLA2G4C, PLA2G4E, PLA2G4E-AS1, PLA2G6, PLAA, PLAAT1, PLAAT3, PLAC8,
PLAC9, PLAG1, PLAGL1, PLAGL2, PLAT, PLAU, PLAUR, PLB1, PLBD1, PLBD2, PLCB1-IT1, PLCB4, PLCD1, PLCD3, PLCD4, PLCE1-AS2, PLCG1, PLCH1, PLCH1-AS1, PLCH2, PLCL2, PLCXD2, PLD1, PLD2, PLD6,
PLEC, PLEK2, PLEKHA1, PLEKHA2, PLEKHA3, PLEKHA5, PLEKHA6, PLEKHA7, PLEKHA8, PLEKHA8P1, PLEKHB2, PLEKHF1, PLEKHF2, PLEKHG2, PLEKHG3, PLEKHG4, PLEKHG5, PLEKHG7, PLEKHH1, PLEKHH2, PLEKHH3, PLEKHJ1, PLEKHM1, PLEKHM1P1, PLEKHM3,
PLEKHO1, PLEKHO2, PLEKHS1, PLGRKT, PLIN2, PLIN3, PLK1, PLK2, PLK3, PLK4, PLK5, PLOD2, PLOD3, PLPBP, PLPP1, PLPP2, PLPP4, PLPP5, PLPPR1, PLPPR2, PLPPR3, PLRG1, PLS1, PLS3, PLSCR1,
PLSCR2, PLSCR3, PLSCR4, PLSCR4P1, PLSCR5, PLXDC1, PLXNA2, PLXNA3, PLXNB1, PLXNB2, PLXNC1, PLXNC1-AS1, PLXND1, PMAIP1, PMCHL2, PMEL, PMF1, PMF1-BGLAP, PMFBP1, PML, PMPCA, PMPCB, PMS1, PMS2, PMS2P1,
PMS2P3, PMS2P4, PNCK, PNISR, PNKD, PNKP, PNMA1, PNN, PNO1, PNP, PNPLA2, PNPLA4, PNPLA6, PNPLA7, PNPLA8, PNPO, PNPT1, PNRC1, PNRC1-DT, PNRC2, POC1A, POC1B-GALNT4, POC5, PODNL1, PODXL,
PODXL2, POFUT1, POFUT2, POFUT3, POFUT4, POGK, POGLUT1, POGLUT2, POGLUT3, POGZ, POLB, POLD1, POLD2, POLD3, POLD4, POLDIP2, POLDIP3, POLE, POLE2, POLE4, POLG, POLG-DT, POLG2, POLI, POLK,
POLL, POLM, POLN, POLQ, POLR1A, POLR1B, POLR1C, POLR1E, POLR1F, POLR1G, POLR1H, POLR1HASP, POLR2B, POLR2C, POLR2D, POLR2E, POLR2F-AS1, POLR2H, POLR2J, POLR2J2, POLR2J2-UPK3BL1, POLR2J3-UPK3BL2, POLR2J4, POLR2K, POLR2M,
POLR3A, POLR3B, POLR3C, POLR3D, POLR3E, POLR3G, POLR3GL, POLR3K, POLRMT, POLRMTP2, POM121, POM121C, POMGNT1, POMP, POMT1, POMT2, POMZP3, PON1, PON2, POP1, POP4, POP5, POP7, POPDC1, POPDC1-AS1

Factor: SSRP1 (structure specific recognition protein 1)
